Relations of Homo sapiens RHOT2 in MSigDB transcription factor motif sets, through Pathway Commons

RHOT2 has its expression controlled by GABPA; GABPB2.